Organism: Rattus norvegicus
Source: Gene Ontology annotations
Aspect: molecular function
Evidence codes: IDA direct assay; IEA electronic annotation; ISO sequence orthology; ISS sequence or structural similarity

Genes annotated directly (3):
- Wnk4 (WNK lysine deficient protein kinase 4): enables, IEA; ISO
- Ace (angiotensin I converting enzyme): enables, ISS; ISO
- Ctsc (cathepsin C): enables, IDA PMID:11602245

Genes annotated directly: enables, ISO (5):
Nudt16, Npr3, Lcn1, Nqo2, Tdg

Genes annotated directly: enables, ISS (4):
Amy2a3, LOC103689940, LOC120100609, LOC120100610

GO term: chloride ion binding
Binding to a chloride ion (Cl-).
Identifier: GO:0031404
Synonyms: chloride binding; Cl- ion binding
Parent terms: is a anion binding
